Organism: Homo sapiens
Source: Harmonizome dataset Allen Brain Atlas Prenatal Human Brain Tissue Gene Expression Profiles
Set type: tissue
Association: gene-tissue associations by differential expression of gene across tissues
Measurement: gene expression by microarray

High expression (1039):
CT47B1, SH3RF2, KRTDAP, PGLYRP1, RIMS1, C3orf52, NCMAP, CPNE9, FHL3, CREG1, PYY, TINCR, SMCO2, PALM2AKAP2, DMKN, NT5DC2, HOMER2, C2CD2, CD247, PDZK1, RGS13, RPP40, AFAP1-AS1, OR11H6, TSPAN2,
LOC100134173, B3GNT7, HAGLR, SMYD2, COLEC11, MRAP2, EPHA1, SPINK2, LOC643797, KCNJ1, HOMEZ, IP6K3, DKK3, NOS2, CATSPERZ, HYAL3, YAF2, PTPN3, SLC9D1, RARS2, CSRP3, TNFAIP1, IZUMO4, TBC1D19, FAM86C1P,
IL26, SORCS2, AKAP4, RPS6KC1, EIF2AK4, PFKFB4, IRGC, MAP6D1, TRPA1, DCXR, C16orf82, CD83, S100G, GPA33, LOC100130100, UCP1, EPHB3, PEBP1, PSMB6, PTP4A3, CLTCL1, GABBR2, NGF, TMPRSS3, GSTP1,
MARCHF9, ABCC8, PRKCH, NR1D1, ZDHHC14, PLEKHA8, ZNF770, OR14I1, DMBX1, PPY, NME2, CHRNA2, MYOT, ARHGEF16, UBL5, ESPN, TFB1M, CACHD1, FCHSD1, COL7A1, INPP5A, EEF2KMT, POU2F1, SYNE3, TNKS,
RGS16, FAM86B1, ISG15, WDR1, IGKV1D-8, CNTN6, DPAGT1, B3GNT3, SNHG11, ALLC, TPD52, OPRK1, VPS8, SPIDR, ROPN1, ACSL3, PTPRF, PRELID2, CBLN2, FLVCR1-DT, IKBKE, MRAS, ZG16, POLDIP2, VTCN1,
YKT6, EMC9, SP6, VASN, PPY2P, SIRT3, RIPPLY1, SPATA45, PITPNM1, MMAB, SV2C, RASL10B, FUCA1, LYPD8, PLEKHB2, RGS19, ADAM30, GPR149, EPPK1, MYO1C, ALDH1B1, OCEL1, GYS2, NADSYN1, TSGA10IP,
ZNF696, PMFBP1, INA, DLST, CDH7, ABLIM1, CHGA, STARD7-AS1, ENTPD2, CCDC141, NME2P1, B3GNT4, MYO16, ELOC, DNAJC13, CNTNAP4, TDO2, PYGB, NAGS, OR52L1, ADARB1, TMEM65, SHISAL1, SPATS2, THAP4,
FAM86B3P, TP53AIP1, STAC, TAFA4, MGAT5B, LINC01128, PGAM5, TBPL1, LRRC36, NTM, TP53I3, LINC01549, PDGFRL, ASPSCR1, KCNJ5, UGT3A2, GALNT17, PPP1R37, PLD6, UBL4B, UBAP2, RTL9, SNN, ZDHHC8BP, ZFYVE19,
CCND3, CHST1, GABRR1, ST8SIA2, MUL1, CD1A, RORA, CYSRT1, RPS19BP1, POMT1, CHI3L2, DKK4, NTAN1, LRTM2, LOC642852, PCBD1, VAT1, RFPL1, CUL9, TTC39A, PGAM2, TMEM171, NAA80, ZAP70, SLC9A5,
NEBL, REG1A, MECOM, NABP2, MEI1, FGF19, NR2F6, FZD10-AS1, PIGP, GLS, RGPD4-DT, ICMT-DT, JCAD, IRF5, PANK3, YIPF1, YWHAZ, TRIM69, BCAT2, DCTPP1, NMS, ENTREP3, DCBLD1, DNAAF10, PAXX,
ZNF774, RNF220, SH2D5, TADA3, RBMS1, PITRM1, ZP1, LOC401176, KCNJ12, EHD4, PRICKLE1, CNTN4, ACTL8, ZDHHC1, CNKSR3, TRNP1, CDR2L, ADAM19, ELP1, MSMP, SLC6A10P, ZRANB3, ZNF619, SLC35F3, FXN,
NT5C3B, ANXA3, ITGB6, SERPINB3, RAB15, HRC, FAM13B, HACL2, ZFP90, STK25, NLRP9, KIFC2, HSD11B2, SLC75A1, KIF17, ABHD11, SMPDL3B, TSPAN17, GPR61, PSMA8, SPRYD3, PIP4K2C, ARL6IP1, SLC6A8, TMEM147,
TUBA8, RFPL3, EPHA8, AHCYL2, ARPC5L, MAP7D2, COA3, PHKG2, PKIB, P2RY11, ZNF423, FIGNL2, FSD1, DHCR7, PALM3, CPT1B, ITGB1BP2, MDS2, SEPTIN12, TXNDC11, REEP1, HRAS, PODNL1, ADRA1B, ZNF771,
MTCH2, PKLR, EEF1A1P24, RASSF7, IGF2R, FCHSD2, HINT1, MRPL28, UBE2A, ACOT7, SAE1, PPP1R13B, AKAP6, TES, PAMR1, PDIA2, PTDSS2, LOC643201, MTRF1L, B3GAT3, BFSP1, SLC35C1, SMURF1, OTX2, MRPS15,
SLC9A7, SEC16B, CALML3, FAM50A, USP32, TBC1D22A, MAGI1, AP3S1, CDK8, C14orf119, CDR2, LOC729739, COL4A4, TLN2, PSMC1, TPMT, WNT3, FABP12, NECAB2, CENPS, NR2F1, P2RY2, ANO2, SULT1A3, DAGLA,
MYH15, ENTPD4, LPCAT4, NKD2, VXN, LNPK, HAGH, DCLK1, RBP1, RCBTB1, NEB, MYL12B, IER3, UNC5B-AS1, SNTB1, PIANP, SLC25A10, RP9P, PCDHAC2, TMEM169, DMD, CCNL2, PARP6, GRM4, PPP1R9B,
PIK3R3, TBC1D10A, HACD1, TRIM2, NSUN5P2, ENPP4, SPTBN5, RCAN3, LRRC61, CARD19, MATN3, TUBG1, ADAMTS19, GRID2IP, GM2A, CREG2, OR51A7, LMO1, MUSTN1, PVR, S1PR2, RRAGC, AP2A2, FGF5, GCK,
PRCD, TRIM49B, ASGR1, AP3D1, PCNX3, TICAM1, GDPD5, OTUB2, IHH, NR1D2, CASK, ATF5, ERGIC1, SCUBE3, DCUN1D3, ADAMTSL2, SVIL, ERLN, FIBP, FAM86JP, ADGRL1, LOC100126784, POLR2I, TBCB, FBXL18,
KCNIP2, CNTN3, HGSNAT, ATOSB, CPNE4, MRPL41, PDGFA, TAFA3, UNC13A, PIEZO1, SLC19A4P, FIGN, SLC27A4, MAPK8IP1, NTHL1, ME1, RHCE, SFTPD, BMP5, ZDHHC22, CCDC51, STOML1, VPS25, FRMPD2, MARK4,
MRPL55, DYNLRB1, IQCH, EPHX1, POTEF, CASC15, OR10A2, BMAL2, TNFSF12, EGFL6, SLC35G2, LOC644006, SLFN12L, LCE3B, POMGNT1, NFATC2IP, STX1A, ATP13A5, WNT4, MTMR2, IL15, CADM2, C3orf70, RNF175, NDUFAF1,
EPS8L1, TUBAP2, STPG1, SLC37A1, ACTR3, CRAT, LINC02716, ABHD12, SERAC1, OR2L2, ZMAT4, SLC38A8, TPM1, PSD2, PIGB, PCDH17, PTPRS, IL1R2, TLE5, UBXN10, CNTNAP2, NAP1L6P, THBS3, BMPER, ITM2C,
TSLIG3A, ACTG1, RASSF5, CHIA, MB, GTF3A, POLR1G, STS, TOX2, ST3GAL3, HDC, UBE2MP1, ADCY6, GUCA1A, GATA3, ITGA8, FSTL4, DNASE1L1, NIPAL1, AMZ2, CLEC10A, PPIAL4G, MTMR7, SLFNL1, ARMC8,
FGF9, AMPH, C22orf42, CAPZA3, KCNJ11, TRPV2, MTFMT, SDR16C5, F11R, ZFYVE21, FNDC5, C2orf92, DMPK, IGSF21, DDHD2, PLA2G4E, MXRA7, PRELID1P1, AKAP5, PSMD1, TUBB7P, SOX14, MECR, COX19, KIF1A,
CIB2, KPNA4, CRYGC, USP6, KITLG, C1orf216, CDC42, ATP6V1H, PUSL1, ANKRD6, CD274, SERPINA5, SYNDIG1L, AGBL5, PIGT, PATJ, SEMA5A, SH3BGRL3, MEGF9, RASSF8, C3orf18, CDH9, BMAL1, OC90, PRRG3,
IDI1, PINK1, CUL3, EHD1, DHRS13, SPTLC3, NTAQ1, CARS2, CFAP61, ROPN1B, C19orf12, GLRX3, THOC5, MEF2A, UBAP1, NTNG1, COCH, LANCL2, SLC26A6, PHLPP2, TRPM4, DBNDD1, OLIG3, ATL1, PNPLA7,
TMC6, SALL4, MARCHF11, FLII, CRYGD, UQCC2, LINC01341, TCAP, INTS2, ATOX1, COMMD1, NISCH, FAM149B1, MTUS2, LINC00305, ATP6V0B, PRL, ELFN1, SLC5A6, NEFL, GABBR1, MED8, SLC25A19, C5orf52, RGMA,
CHST2, MPP1, C11orf87, PRMT6, F10, PNLIP, TRPC2, SHC1, LRRN1, FZD10, KLHDC8A, HACD3, CDC34, DENND2A, ARPC2, PPL, DLG5, TCF7L2, PARP8, AIFM2, NTS, CCNB3, SNX22, PARD3, PCOLCE2,
SEMA6A, MTOR, SLCO1B7, APBB2, PRKRA, CPXM2, ATP9A, TXNDC17, DGCR5, CXXC5, VCX, KCNK10, FIG4, NDUFS6, ACTC1, WAC-AS1, PSMC1P4, DCTD, RTL3, GMPPA, GUK1, JPT1, MED24, WDR83, LHX9,
INCA1, KDELR1, SLC35B1, CDKN2D, LOC344967, DISP1, IRX4, SYT3, HSPA8, LRRC75B, LCMT1, IFT27, WDR41, SDS, FBLIM1, SAMD5, SPEF2, NRXN1, KLHL3, BAD, LAMTOR2, NEFM, PITX2, CACNA1C, ARHGAP18,
UGT1A9, PHYH, SMG7, PAGE2B, GPS1, P4HA2, KCND1, MSMB, PICK1, OLFM1, VDAC1P1, B3GALT2, OPTN, ALKBH5, KLHL42, NDUFAB1, PER3, DOK4, LINGO2, TMEM127, TUBG2, LSM4, HSBP1L1, RDH12, MREG,
DAZL, SMIM22, KCNH4, TAMM41, FKBP1B, NAT14, ULK4P3, ARHGEF17, SPTSSB, SH3D19, RAVER2, INSL3, ADSS1, PHF1, MARCHF2, HS3ST5, STAMBP, GALNT18, HMBS, L3MBTL3, MRGPRX1, VDAC1, GRHPR, SPRN, CHRNA4,
RGS2, MGST3, OGFOD2, RABAC1, ECHS1, RNASEK, IFFO2, PRF1, ACHE, BASP1, SLC25A30, HMCN1, PSMG1, SEPTIN4, IGFL3, CC2D2B, PCDHB9, DDA1, KCNC3, ARMC9, POGK, GLMN, CREB3L3, VCX2, SLC26A9,
FAM174B, FGF13, TBC1D16, ARL14, DYNC1H1, CDADC1, SLC25A31, PPP2CB, HARBI1, CELF4, OLFML2B, CACNA2D3, PCYOX1L, FBXW9, OLA1, KLHL12, NR2C1, AARSD1, HES4, SLC67A1, FBXL15, SLFN5, MZT2B, BRMS1L, SCN1A,
EYA4, MTHFD1L, FBXO34, SLED1, VMO1, RPS6KA4, FAM86DP, C8G, TSR3, SYNE4, RNASE13, CDH8, PDLIM7, LOC100133920, NICOL1, LOC391722, DNER, MACIR, EPB41L3, LRRC39, CACNA1G, PSMG3, NQO1, KLK5, UBC,
FAR2, GUCY2D, SHD, ADAM23, PCYOX1, MIR22HG, TEX38, NLK, PUM1, PCK2, PDK3, MLYCD, GALNT14, MYB, PKP1, RGS3, APBB3, CP, RHBG, BRSK2, CDS2, FKBP2, XPNPEP1, SLITRK6, OR8I2,
TESK1, ABCA3, KCNJ14, PRDX2, RABGGTA, LIM2, ACOT8, CCNE1, ACYP1, ELMOD3, THUMPD3, SLC4A3, GOT2, AP2B1, IFRD1, IRX3, ADCYAP1R1, MMP12, ANKEF1, CABLES2, LOC100129781, CAMKK1, LOC392145, LSMEM1, ARHGAP26,
ZDHHC9, FOXD4L3, RNF14, MYBPC2, IGSF5, SLC46A1, SYT1, F2RL3, RPUSD3, CETP, AAGAB, EPHA10, CAMK1D, RIMKLA, FDPS, HIRA, UBE4A, AP3M2, PIP5KL1, SLC25A13, FAM20C, RIT2, IFNGR2, RHEX, LINC00654,
OR6C75, TULP2, CD1E, LACTB, MTO1, ZBTB8OSP1, ENTREP1, RFLNA, LGI4, SLC2A6, GZMA, GNG4, OVOL1, C1orf53, MICALL2, OR7D2, ARL2, TUBB, DZANK1, GJD4, TSSK2, SRA1, CAND2, TMEM41A, DRC12,
CCM2, ZNF385D, TRIM17, ENPP3, PTH, ATG4B, ASH2L, SPOUT1, TPRG1L, PCBP3, REG1B, DPP3, FLOT1, LRGUK, SLC19A1, KAZALD1, LARP1, RHEBL1, PROX1, PGAP6, HCG18, AKAP12, FLYWCH1, NDUFV1, FADS2,
ASB2, CHRM2, NEFH, ARL3, TOX3, BEND7, KIAA0319L, ACKR1, THAP8, UNC13C, EPHA6, SNAP29, SHOX2, SPTLC2, COMTD1, C20orf204, NUTF2, ESYT3, SLC17A6, UBE2D2, KLK13, RAB6A, MYL6B, ADO, GPX4,
ORAI2, ZBTB11-AS1, GATC, MYDGF, FAM110A, PLAAT1, PCDHA1, EDC4, TC2N, LIMK2, PCDHA5, BRPF1, OR2L8, METTL9, AK1, CFAP299, FAM74A1, TBX18, STRA13, SURF2, PI4KA, CRYBB3, VOPP1, GPR68, TBC1D12,
FAM114A1, SHROOM2, CFAP144P1, ALG3, ERC2, R3HCC1, PDZD7, SPMIP5, CMKLR2, CEP170B, SLC25A14, PIPOX, BECN1, IMPA1

Low expression (551):
AMMECR1, ABCB7, CREBRF, MAF, EAPP, NTN4, BHLHE22, NPY5R, C14orf93, BCL6, CXCL12, ZNF812P, CIDEB, LOC100132705, TPBG, BAIAP2, DPYD, KIAA1217, ZNF322P1, RCL1, TMBIM4, IER5, BROX, BRINP2, RNPC3,
ARL5B, DNAJC15, CCDC144A, RPL23, STON1, PALMD, TP53INP1, ZNF454, HECTD2, SLU7, RPL23AP32, GMCL2, HTATSF1, TGFB3, ARSF, PLGLB1, PBX1, MTRES1, C8orf88, PCF11, LRRC2, NPY, CD36, FEM1B, SNHG5,
VAX1, BCL11B, ABL1, PTCD3, CSE1L, SNORD81, DAPP1, LINC00260, TSPAN5, SPARCL1, CEBPZ, ZNF224, NRIP1, ZNF536, BMP6, FKBP7, RPS24, EPSTI1, N4BP2L1, C4A, MACF1, ADRA2C, REM2, FAM110C, NACA4P,
PER2, GTF2B, CLNS1A, AOPEP, SF3B6, AFG2A, TMEM196, LOC114224, ZNF333, VRK2, PPIL4, SPATA31D3, OAS1, FRG1, SYT2, SPCS3, LAPTM4A, URI1, PRTFDC1, LINC00597, SCRN2, PRKAA2, TPT1P4, SIGIRR, CISH,
HDAC4, NAT16, TTC28, CRISPLD2, NKAIN3, KRI1, SH3BGRL, POU3F1, BCCIP, CWC27, SEMA3A, BMS1P2, KNTC1, EIF5A2, MALT1, EBAG9, ADGRG2, GPD1, ANGEL2, DOK5, TRIM65, KDM4C, DEFB114, WDFY2, CXCR4,
BNIP2, RNMT, PLGLB2, LRRFIP1, IFI16, KLF5, NPB, COL22A1, DDX17, FIP1L1, MIRLET7BHG, QSER1, POU3F3, AIM2, ZFAS1, FAM117B, PCMTD2, TPT1P9, FAM110D, AKAP14, LINC01560, RBM18, NENF, EXOSC8, MGC70870,
ZNF112, HYMAI, CNOT4, PIK3IP1, NEMF, CHST15, ELL2, TFAM, CTBP2, CCDC28A, MBNL2, WDR90, ZNF184, LSM5, AIMP1, TRIP11, TBC1D4, OR10G2, ZNF14, DLX1, MYO1G, LLPH, ADRA1A, GABRD, DLL1,
GAS1, ERBB4, KDM3B, TRMT10B, TMEM200C, ZEB2, CXCL1, ALDH1A1, KLHL21, ERC2-IT1, NACA2, GRIA3, MIDEAS, TXNIP, RAMP2, ZNF24, ZNF180, KCNS3, GNB4, HSD17B10, EFNB2, PET100, CD86, FAM228B, CCNB1IP1,
CYLC1, GBP7, ZSWIM9, ADGRV1, CARD16, PIEZO2, PTEN, ERLIN2, GAS5, NEUROD2, SH3RF3-AS1, FUOM, SYT8, ATP6V1G1, MYO1F, SFXN4, RPL23A, TRPC3, SECISBP2, NOP58, LRIT2, NSMCE4A, RNF141, PCSK9, FPGS,
CLEC4A, HOATZ, TRPC4, BATF3, EEF1DP3, SIAH3, PPP2R5A, GRHL3, ZNF350, ST18, KLF3-AS1, SMAD1, SYNDIG1, SCUBE1, LOC646903, LOC100190986, RAB20, ATAD2B, ARRDC4, RAD23B, UNC5D, SORCS3, CIRSR, NPY1R, STAG2,
STK38L, IFI35, C5orf46, C3orf36, SPATA18, MYH4, PTF1A, TCF12, CRB1, TAF4, NPAS1, CRTC3, RERGL, PRKG1, MET, SPRED2, C11orf96, FRG1BP, RTP5, ASTN1, RMND5A, NPM1P39, TPT1P8, SORL1, DDX20,
STX17-AS1, FLJ42393, EPB41L4A-AS1, LZTS1, ZNF195, GPRC5A, LIMS1, ELF2, RPL32, PRKD3, TENT5B, NAA30, DLX5, SULF1, LOC100506282, IER3IP1, COL24A1, NAAA, OGDH, SOWAHC, PIN4, RCBTB2, TAF1D, LOC285074, CCDC149,
NPM1, TEX46, FLJ43681, CILK1, ZNF133, MAFB, NAA16, RBM39, ATG4C, HYI, RND3, IL7, SLC35F4, HNRNPF, LRRCC1, TOMM7, CEMIP2, ZNF185, LOC100132147, MRPL39, FHL5, KMO, TRIM63, ZNF547, SATB1,
LSP1, AKAP17A, FAM13A, RPL39, BKGD, KLHDC7A, ZNF222, NEURL2, ACADM, THEMIS, CAPN3, UQCRHP2, EMILIN2, FLJ36848, KIRREL2, MBIP, EPHA5, ZNF830, TMEM213, CCDC14, RNF20, RPL37, KCTD15, NDUFS5P7, LOC90246,
IGFBP4, SPDYE1, HIVEP1, FOS, LINC00917, FZD7, PHACTR1, SUGT1, ZNF283, FXYD2, HMBOX1, H4C7, GSTA1, POP5, TIPE3, FCGR3B, ARNT2, PTPRK, CPSF3, FRMD4A, SUSD3, RPL26L1, SDR16C6P, MPHOSPH10, HLA-F-AS1,
SYNE1, RPL23AP82, SOCS2, H4C16, TRAPPC2, SYTL3, SNX7, GUSBP3, C1QTNF12, TCF4, HNRNPA1P33, DYDC1, AFP, STOX1, GNRHR2, CFAP44, NAPB, H1-10, RPS27L, GSE1, CPSF6, RPS4Y1, ARHGAP30, PNRC1, APIP,
MBTPS1, OXTR, ANAPC10, MTNAP1, GOLGA4, SH3RF3, JMJD1C, ANP32A-IT1, WNT5B, RHOXF2, SSBP2, RBM38, SDAD1, CD33, POLDIP3, ZNF683, CLSPN, GDF9, SPACA6, MIR137HG, PCNX4, CLEC2D, ZNF177, LIAS, ARL4D,
GLRA3, SLC5A3, UBQLNL, SNHG8, SETBP1, HTR1F, PNMT, SLIT2, MIR9-2HG, NPTX1, RASAL3, ARRDC3, ZNF155, CHRM1, GPR39, UBALD2, PROSER2, NR4A2, ZNF300, CABP7, LMO3, SCGN, ABHD14B, NFIX, GLA,
ALPK3, PIK3C3, MUTYH, MRRF, RNF103, RBM8A, KATNA1, DIO2, COX20, PHF3, LOC401242, LINC00670, BNIPL, AFF1, SLC25A44, MPPED1, CADPS2, ROCK1, LOC100129917, LINC02880, PTPN13, SFRP1, SLF2, IL18, BFAR,
RETN, JMJD6, SMTN, TP53RK, HLA-DMB, COL28A1, FAM162B, XAF1, CAV3, SPRY2, GDA, ODAPH, ZNF467, TMEM101, COQ8B, NUMA1, CTBP2P4, COQ10A, IGF2BP2, MPLKIP, RGS4, ZNF710, SLC67A1-AS, EVX2, PCDH11Y,
MXI1, SLC31A2, SLC9B1P1, NSA2, ZNF273, NOVA1, GJA3, RPS14, SCPEP1, ARID5A, U2AF1, KCNJ3, STAG3L2, FANCB, TTBK2, LOC389332, SORBS1, CCDC77, SCAF4, PTPN6, HEY1, AGAP2-AS1, FGD3, BMS1P1, PPARG,
HDAC9, ITGA5, KCNE4, NFIB, FZD2, ETFRF1, SLC37A3, GRSF1, RSF1, MITD1, GARIN1B, PARP11, KIF16B, MRPL50, TIGD6, IL17RD, FUNDC2, ELK4, RPL30, MAGEB1, MTR, PPP1R12A, MESD, CCDC174, ADORA3,
ZNF425

Gene list: ventral lateral nucleus of thalamus
The ventral lateral nucleus (VL) is a nucleus of the thalamus. [WP,unvetted]. (Uber Anatomy Ontology, UBERON_0001925)
